Organism: Mus musculus
Source: Rat Genome Database disease ontology annotations
Evidence codes: IMP mutant phenotype

Genes annotated directly (1):
- Trem1 (triggering receptor expressed on myeloid cells 1): ameliorates, IMP PMID:17230441

Further genes annotated to more specific terms (165):
Igfbp1, Mme, Casp7, Npy, Plat, Vcam1, Edn1, Tfpi, Asl, Tdo2, Ephx2, Apob, Abcb1a, Abcc8, Nfe2l2, Mir155, Irak3, Apoa1, Cd14, F8, Akp3, Igfbp3, Icam1, Stat5b, Mmp3,
Il1b, Ptger4, Gsr, F3, Serpine1, Prkn, Pcsk2, Bche, Slc22a1, Ptger3, Muc2, Sod2, Atf2, Ep300, Slc18a3, Htr2a, Ahr, Ccr1, Ltc4s, Timp3, Ido2, Socs1, Otc, Hspa9, Il10,
Cxcl1, Slpi, Cx3cl1, Lcn2, Igfbp5, Pparg, Casp9, Ccl2, Pgf, Adipoq, Mt3, Slc38a3, Cbs, Il1rn, Cxcl5, Foxp3, Ptgis, Ifng, Igf1, Cd40, Socs3, Tbxas1, Pla2g7, Apoe, Pck2,
Serping1, Nfkbia, Nr3c1, Casp1, Mt2, Nos3, F7, Serpinf1, Casp3, Abcc2, Il13, Hsf1, Proc, Gpt, Tbxa2r, Hspd1, Tlr4, Mapk8, Pck1, Agtr1a, Mapk14, Nos2, Mif, Fas, Myh7,
Cps1, F2, Cs, Vwf, Prkaa1, Ghr, Itga2b, Ache, Hmgb1, Cebpb, C5ar1, Slc7a5, Myh6, Ren1, Gfer, Serpinc1, Ass1, Hmox1, Irs1, Keap1, Mir146, Cxcl2, Tlr2, Bax, Abcb1b,
Il6, Ido1, Adamts1, Akt1, Fga, Ptger2, Igfals, Thbd, Alox5, Pecam1, Csf3, Ptafr, Aldoa, Actc1, Atp5f1a, Pcsk1, Sparc, Gch1, F5, Pf4, Abcb11, Ccl5, Ptger1, Epo, Il1a,
F12, Bcl2, Tnf, Mc4r, Map2, Slc22a2, Lpcat1, Itgb3, Lbp, Ptgs2, Slc38a5, Ace, Adra2a, Adipor2, Agtr2

Disease: Toxemia
A condition produced by the presence of toxins or other harmful substances in the BLOOD.
Identifier: DOID:9008067
Synonyms: Toxemias
Parent terms: is a Bacterial Infections and Mycoses
Child terms with annotated genes: Endotoxemia (166)
